# GO0008385 ikappab kinase complex

Organism: Homo sapiens
Source: miEAA, miRWalk GO mature

microRNAs (36):
hsa-miR-23b-3p, hsa-miR-15b-5p, hsa-miR-383-5p, hsa-miR-149-5p, hsa-let-7d-5p, hsa-miR-16-5p, hsa-miR-124-3p, hsa-miR-223-3p, hsa-miR-151a-3p, hsa-miR-550a-3p, hsa-miR-320a-3p, hsa-miR-183-5p, hsa-miR-484, hsa-miR-335-5p, hsa-miR-15a-5p, hsa-miR-193b-3p, hsa-miR-199a-5p, hsa-miR-34a-5p, hsa-miR-93-5p, hsa-miR-375-3p, hsa-miR-195-5p, hsa-miR-103a-3p, hsa-miR-218-5p, hsa-miR-26b-5p, hsa-miR-1229-3p,
hsa-miR-99a-5p, hsa-miR-221-3p, hsa-miR-1226-5p, hsa-miR-320b, hsa-let-7b-5p, hsa-miR-92a-3p, hsa-miR-328-3p, hsa-miR-10a-5p, hsa-miR-196a-5p, hsa-miR-181a-5p, hsa-miR-200c-3p
